Organism: Homo sapiens
Source: ChEA3 tissue library, prostate
Content: genes co-expressed with the factor in samples of this tissue

Co-expressed genes (300):
ZNF224, ATP8A1, CPLANE1, DPY19L3, SMAD4, BLTP1, PPP1R9A, NHLRC2, UTY, ZNF528, ZNF649, PCMTD1, ZNF493, N4BP2L2, GCC2, BRWD1, MYO9A, ZNF280D, ZNF227, USP34, ARHGAP12, VPS13C, DDX17, CENPC, PIKFYVE,
CCSER1, ZNF233, ZNF577, ABCA5, TXLNGY, ZFP14, MPDZ, N4BP2, TTC3, UBN2, PHC3, HERC2P9, LONRF2, NFIB, PM20D2, NHLRC3, RICTOR, ZNF552, ZNF587, ANKRD36, NKTR, ZNF780B, TET2, BRAF, DMTF1,
SECISBP2, ZNF117, AC074141.3, ZNF594, ZNF704, ZNF606, ARHGEF38, SMAD2, BMPR1A, ZDHHC21, MON2, GK5, OGT, ZNF350, AFDN, ZNF432, ZNF529, INO80D, ATM, SHPRH, TMEM106B, TTC14, TBCK, ZNF841, RALGAPA1,
AHI1, INTS6, ZKSCAN1, ABI2, RGPD6, ZNF506, FBXL20, PIAS2, ZNF235, HOOK3, CHD9, RBM39, TAB3, GOLGB1, ZNF708, TRIM13, LNPEP, ZNF587B, FARP1, RGPD5, ZNF814, ZNF292, GPATCH2L, ZNF431, CARD8,
MBD5, ZNF761, EFHC1, ZNF880, EFCAB13, SORBS2, WDFY3, PNISR, PDLIM5, PCCA, CFLAR, ZNF507, ZNF417, MDM4, ZNF264, ALG13, TTC17, TPM3P9, BAZ2B, RAB3IP, COBLL1, LPP, ELP2, ZBTB20, RP11-274B21.1,
ZNF549, NPHP3, GRK3, ZNF585A, SOS1, STON1, RAB2B, ZNF83, PARP8, CFAP44, CTD-2245F17.3, BIRC6, GOLGA4, ZNF677, AFF1, NOPCHAP1, RGS17, DMXL1, HLA-DQA1, ARID1B, CCDC66, PHF3, UTRN, ZNF514, GARNL3,
SBF2, ZKSCAN8, CHD6, ZNF141, KANSL1L, ZNF721, POU5F2, CCDC144BP, BMS1P1, ATAD2B, FNTA, CD302, ZMYM2, COG5, ALMS1, GARRE1, ZNF451, ANKRD36B, KMT5B, FRK, PDE3B, RBM5, ZNF875, TIGD1, SLC25A27,
LRP2BP, ARL17B, MKLN1, ATXN7, KRABD5, ATG2B, ZNF615, SETX, DNAJC10, ZDHHC17, MTMR10, ZSCAN30, SETD2, PLEKHA5, ZNF559-ZNF177, LRCH3, HERC1, PHACTR2, ZNF33A, FSIP2, DZIP3, ZNF407, AC092881.1, DYRK1A, THADA,
PBX3, B4GALNT2, ZNF37BP, NIPAL2, KDM5D, MED28, ARHGEF7, ZNF613, POLI, WSB1, WDR19, ADGRV1, ZNF782, HOMER2, DNAH14, SENP6, SPICE1, WDR27, FAM241A, RPAP2, ZNF667, ZNF790, CC2D2A, SMARCA2, SMG1,
BBIP1, ENOSF1, TVP23C, PTAR1, ZNF439, MRTFB, ZNF160, SYT17, FBXO25, CEP290, CLASP2, CDKL5, RBM47, RUFY2, ASH1L, GOLGA8N, CREBRF, MYBPC1, RP11-226E21.4, BCLAF3, TSC1, CLK4, ZNF562, VPS13B, ASTN2,
FGF13, ZNF776, ATP9B, SMG1P1, VPS54, ZNF559, CASD1, PARD3B, KPNA5, RFX3, PCF11, VPS36, ERCC6L2, RAB27B, TNRC6B, FRYL, MIPOL1, TYW5, FAM221A, MLLT10, KLK2, GNAQ, ZNF268, TUT7, RIC3,
REL, NSUN7, TAS2R30, CFAP69, ELK4, NOTCH2NLA, AP000769.1, ZNF586, ZNF33B, ZNF207, NEDD4, DOP1A, CCDC125, INTU, FRA10AC1, TRIM52, ATF7IP, ELF2, WDPCP, FBXL4, USF3, ZNF26, ERV3-1, UGGT2, CATSPER2

Transcription factor: ZNF226 (zinc finger protein 226)
